Organism: Saccharomyces cerevisiae S288C
Source: Saccharomyces Genome Database phenotype annotations

Genes whose perturbation gives this phenotype (8):
- APN1 (DNA-(apurinic or apyrimidinic site) lyase APN1): null, classical genetics PMID:10844656
- CAD1 (Cad1p): null, classical genetics PMID:10844656; overexpression, classical genetics PMID:10844656
- OGG1 (8-oxoguanine glycosylase OGG1): null, classical genetics PMID:10844656
- RAD1 (ssDNA endodeoxyribonuclease RAD1): null, classical genetics PMID:10844656
- RAD18 (E3 ubiquitin-protein ligase RAD18): null, classical genetics PMID:10844656
- RAD51 (recombinase RAD51): null, classical genetics PMID:10844656
- RAD52 (recombinase RAD52): null, classical genetics PMID:10844656
- YAP1 (DNA-binding transcription factor YAP1): overexpression, classical genetics PMID:10844656

Phenotype: metal resistance: normal (disodium selenite)
Parent terms: is a metal resistance: normal
